Organism: Homo sapiens
Source: DIANA-TarBase v9 (part 1 of 3)

Targets supported by CLASH, HITS-CLIP (1):
OGT

Targets supported by CLASH, HITS-CLIP, Microarrays (1):
- CAMKV (CaM kinase like vesicle associated)

Targets supported by CLASH, HITS-CLIP, Microarrays, PAR-CLIP, qCLASH (1):
- SLC7A5 (solute carrier family 7 member 5)

Targets supported by CLASH, HITS-CLIP, PAR-CLIP (4):
FER, CTBP1, MSH6, RPL13

Targets supported by CLASH, HITS-CLIP, PAR-CLIP, qCLASH (1):
EEF1B2

Targets supported by CLASH, HITS-CLIP, qCLASH (2):
- EPG5 (ectopic P-granules 5 autophagy tethering factor)
- CTR9 (CTR9 component of Paf1/RNA polymerase II complex)

Targets supported by CLASH, PAR-CLIP (2):
- CCDC43 (coiled-coil domain containing 43)
- HNRNPU (heterogeneous nuclear ribonucleoprotein U)

Targets supported by CLASH, PAR-CLIP, qCLASH (1):
- MT-CO1 (mitochondrially encoded cytochrome c oxidase I)

Targets supported by CLASH, qCLASH (1):
H4C16

Targets supported by Chimeric fragments (2):
HOXD13, RAD1

Targets supported by Chimeric fragments, HITS-CLIP (9):
- CWC22 (CWC22 spliceosome associated protein)
- GINS1 (GINS complex subunit 1)
- ID4 (inhibitor of DNA binding 4)
- LIMS1 (LIM zinc finger domain containing 1)
- PHF13 (PHD finger protein 13)
- TMEM185B (transmembrane protein 185B)
- TRMT10A (tRNA methyltransferase 10A)
- ZNF184 (zinc finger protein 184)
- ZNF280B (zinc finger protein 280B)

Targets supported by Chimeric fragments, HITS-CLIP, Microarrays, PAR-CLIP (6):
ZBTB18, RLF, MCMBP, SACS, CDC6, FRAT2

Targets supported by Chimeric fragments, HITS-CLIP, Microarrays, PAR-CLIP, qCLASH (1):
- PSAT1 (phosphoserine aminotransferase 1)

Targets supported by Chimeric fragments, HITS-CLIP, PAR-CLIP (33):
ATF2 B3GNT2 BBX C5orf24 CCT6A CD44 CWC25 EIF5A ELOA GSK3B KLHL15 MCL1 METAP2 MTA1 MYLIP NLN PDCD10 PHAF1 PJA2 PPP2CA PPP2R1B PTPN1 RAC1 RAP2C SESN3
SIK1 SOS1 TENT4A TFAM THUMPD3 USP38 ZFP36L2 ZNF607

Targets supported by Chimeric fragments, HITS-CLIP, PAR-CLIP, qCLASH (7):
- MAT2A (methionine adenosyltransferase 2A)
- BHLHE40 (basic helix-loop-helix family member e40)
- DDIT4 (DNA damage inducible transcript 4)
- POU2F1 (POU class 2 homeobox 1)
- ADM (adrenomedullin)
- CNEP1R1 (CTD nuclear envelope phosphatase 1 regulatory subunit 1)
- NUFIP2 (nuclear FMR1 interacting protein 2)

Targets supported by Chimeric fragments, Microarrays, PAR-CLIP (2):
- NIP7 (nucleolar pre-rRNA processing protein NIP7)
- KPNA2 (karyopherin subunit alpha 2)

Targets supported by Chimeric fragments, PAR-CLIP (4):
HSBP1, SRSF6, JPH1, HOXA9

Targets supported by HITS-CLIP (4248):
A4GNT, AADAC, AADAT, AAGAB, AASDH, ABAT, ABCA3, ABCA5, ABCA8, ABCB1, ABCB7, ABCC1, ABCC10, ABCC4, ABCC9, ABCD2, ABCD4, ABCF1, ABCF2-H2BK1, ABCG1, ABCG2, ABHD13, ABHD14B, ABHD16A, ABHD17B,
ABHD3, ABI2, ABI3BP, ABL1, ABR, AC025283.2, ACAD10, ACAD8, ACAD9, ACADSB, ACAN, ACAT1, ACAT2, ACBD7, ACER2, ACKR3, ACLY, ACO1, ACOT4, ACP1, ACP2, ACSL5, ACSL6, ACSS2, ACTL6A,
ACTN1, ACTN2, ACTR10, ACTR3B, ACTR8, ACYP1, ADA2, ADAM11, ADAM12, ADAM22, ADAM23, ADAM33, ADAMTS1, ADAMTS16, ADAMTS19, ADAMTS3, ADAMTS4, ADAMTS5, ADAMTS6, ADAMTS9, ADARB1, ADAT1, ADAT2, ADCK5, ADCY2,
ADCY4, ADCY5, ADCYAP1R1, ADD2, ADD3, ADGRB3, ADGRD1, ADGRF5, ADGRG1, ADGRG2, ADGRG6, ADGRL2, ADGRV1, ADH5, ADPGK, ADPRHL1, ADRA1B, ADRA2A, ADRB1, AEBP2, AFAP1L2, AFF2, AFF3, AFG1L, AFG2A,
AFMID, AGA, AGAP3, AGBL4, AGBL5, AGFG1, AGGF1, AGK, AGO4, AGPAT1, AGPAT4, AGT, AGTPBP1, AHCYL1, AHCYL2, AHI1, AIFM1, AIRIM, AJAP1, AK7, AK9, AKAP13, AKAP5, AKAP6, AKAP7,
AKAP8, AKIP1, AKIRIN2, AKR7A2, ALB, ALDH1A3, ALDH1L2, ALDH6A1, ALDH7A1, ALDOA, ALDOB, ALG12, ALG6, ALKBH1, ALKBH5, ALPK1, ALS2, AMACR, AMER2, AMIGO1, AMIGO2, AMIGO3, AMOT, AMOTL1, AMPH,
AMZ2, ANAPC13, ANAPC4, ANGEL1, ANGEL2, ANGPT2, ANGPTL2, ANK1, ANK2, ANK3, ANKAR, ANKH, ANKHD1, ANKHD1-EIF4EBP3, ANKRA2, ANKRD1, ANKRD13C, ANKRD18A, ANKRD26, ANKRD27, ANKRD36, ANKRD36C, ANKRD49, ANKRD63, ANKS1A,
ANKS1B, ANKS6, ANLN, ANO1, ANO10, ANO3, ANO4, ANO8, ANP32B, ANTXR2, ANXA3, ANXA5, AOPEP, AOX1, AP1AR, AP2A2, AP3B1, AP3M2, AP3S1, AP4B1, AP5Z1, APAF1, APBA1, APBA2, APBB2,
APC2, APCDD1, APCDD1L, APH1A, APLF, APLNR, APLP1, APOA2, APOB, APOBEC2, APOD, APOL6, APOOL, APTX, AQP1, AQP4, ARFGAP1, ARFGEF3, ARG1, ARHGAP11B, ARHGAP18, ARHGAP19-SLIT1, ARHGAP20, ARHGAP21, ARHGAP31,
ARHGAP33, ARHGAP39, ARHGAP42, ARHGAP44, ARHGAP8, ARHGEF10, ARHGEF11, ARHGEF26, ARHGEF28, ARHGEF3, ARHGEF37, ARHGEF40, ARHGEF6, ARHGEF7, ARHGEF9, ARL1, ARL14EP, ARL2, ARL2-SNX15, ARL4D, ARL6, ARL6IP5, ARL9, ARLN, ARMC10,
ARMC5, ARMC6, ARMC8, ARMC9, ARMCX1, ARMCX3, ARMCX5, ARMCX6, ARMH3, ARPC1A, ARPC2, ARPIN, ARPIN-AP3S2, ARPP21, ARSB, ARSG, ARSJ, ARV1, ASB2, ASB7, ASCL1, ASF1A, ASH2L, ASIC2, ASPN,
ASPNAT, ASRGL1, ASTN1, ASTN2, ASXL3, ATAD2B, ATAD3A, ATCAY, ATF1, ATG12, ATG14, ATG2B, ATG4A, ATG4B, ATG4C, ATG7, ATG9A, ATOSB, ATOX1, ATP11C, ATP1A2, ATP1B2, ATP1B3, ATP2B3, ATP2B4,
ATP5MF-PTCD1, ATP5MG, ATP5MGL, ATP5PB, ATP5PD, ATP6AP2, ATP6V0A1, ATP6V0A2, ATP6V1C1, ATP6V1D, ATP6V1G2-DDX39B, ATP6V1H, ATP7A, ATP7B, ATP8A1, ATP8A2, ATRNL1, ATXN1, ATXN7, AUH, AVPR1A, AXIN1, AZIN2, B3GALNT1, B3GALNT2,
B3GALT2, B3GAT2, B4GALNT3, B4GALT4, BACE1, BACH2, BAG2, BAG5, BANK1, BANP, BAP1, BAZ1A, BAZ2B, BBOX1, BBS1, BBS12, BBS2, BBS7, BCAM, BCAS1, BCAS2, BCDIN3D, BCHE, BCKDHA, BCL11B,
BCL2, BCL2L11, BCL2L13, BCL2L2, BCL9, BCR, BDH1, BDNF, BEND3, BEND6, BEST1, BEX1, BEX3, BGN, BHMT2, BICC1, BIN1, BIRC3, BIVM, BLMH, BLOC1S5, BLOC1S5-TXNDC5, BLTP1, BLTP3B, BMERB1,
BMI1, BMP8B, BMPR1A, BMPR1B, BNC1, BOD1L1, BORA, BORCS7, BPNT1, BRAP, BRD1, BRD3, BRD7, BRF1, BRINP2, BRIX1, BRK1, BTBD1, BTBD8, BTBD9, BTG1, BTLA, BTN3A3, BTNL9, C10orf71,
C11orf68, C11orf87, C14orf132, C16orf46, C17orf100, C18orf32, C19orf12, C1orf115, C1orf198, C1orf21, C1orf50, C1orf53, C1QL2, C1QTNF3-AMACR, C1QTNF4, C2CD2L, C2CD3, C2orf68, C2orf72, C3, C3orf18, C3orf80, C4A, C4orf54, C5,
C6orf89, C7orf25, C8orf34, C8orf76, C8orf82, C9orf72, C9orf85, CA10, CA12, CA2, CAAP1, CAB39L, CACHD1, CACNA1A, CACNA1C, CACNA1I, CACNA2D1, CACNA2D3, CACNB2, CACUL1, CAD, CADM2, CADM3, CADM4, CADPS,
CADPS2, CALCOCO1, CALCOCO2, CALCRL, CAMK1D, CAMK1G, CAMK2A, CAMK2D, CAMK2G, CAMK2N1, CAMK4, CAMKMT, CAMLG, CAMSAP2, CAND2, CAP2, CAPN1, CAPN3, CAPN7, CARF, CARNMT1, CARS1, CASD1, CASK, CASP4,
CASP9, CASTOR2, CAT, CAV1, CAVIN2, CAVIN4, CBFA2T2, CBFA2T3, CBLB, CBLN2, CBLN4, CBR1, CBX4, CC2D1B, CCDC102B, CCDC110, CCDC120, CCDC126, CCDC136, CCDC141, CCDC149, CCDC171, CCDC180, CCDC184, CCDC25,
CCDC30, CCDC47, CCDC51, CCDC57, CCDC61, CCDC66, CCDC68, CCDC77, CCDC8, CCDC82, CCDC87, CCDC90B, CCDC92, CCL20, CCN2, CCN3, CCN4, CCNA1, CCNB1IP1, CCNC, CCND3, CCNF, CCNJ, CCNK, CCNQ,
CCNY, CCNYL1, CCSER1, CCT8, CCZ1B, CD163, CD200, CD248, CD274, CD2BP2, CD320, CD34, CD36, CD55, CD83, CD93, CDADC1, CDAN1, CDC14A, CDC14B, CDC16, CDC27, CDC42BPA, CDC42BPB, CDC42SE1,
CDC42SE2, CDC50A, CDC7, CDH10, CDH11, CDH19, CDH20, CDH6, CDH7, CDH8, CDIN1, CDK14, CDK15, CDK17, CDK5RAP2, CDKL2, CDKN1C, CDKN2C, CDON, CDYL, CDYL2, CEACAM6, CEBPG, CECR2, CELA3A,
CELA3B, CELF5, CEMIP, CENATAC, CENPB, CENPC, CENPE, CENPI, CENPL, CENPT, CEP126, CEP162, CEP170, CEP20, CEP250, CEP290, CEP44, CEP57L1, CEP63, CEP68, CEP70, CEP83, CEP85, CEP89, CERKL,
CETN2, CFAP206, CFAP263, CFAP298, CFAP36, CFAP418, CFAP44, CFAP68, CFAP70, CFDP1, CGNL1, CGRRF1, CHCHD1, CHD1L, CHD5, CHGB, CHL1, CHMP1B, CHMP3, CHMP4B, CHMP5, CHN1, CHODL, CHPF, CHPT1,
CHRAC1, CHRDL1, CHRM3, CHRNA5, CHRNB2, CHST12, CHST15, CHST9, CHSY1, CHSY3, CHTOP, CHURC1-FNTB, CIAO1, CIAO2A, CIB1, CIBAR1, CIITA, CILK1, CINP, CIRSR, CISD1, CISD2, CIT, CITED2, CKAP2,
CKAP5, CKMT1B, CKMT2, CLASP2, CLCF1, CLCN4, CLCN5, CLDN3, CLDN5, CLEC14A, CLEC16A, CLGN, CLHC1, CLIC1, CLIC2, CLIC4, CLIC6, CLK1, CLN6, CLPB, CLPX, CLSTN2, CLTCL1, CLVS2, CMPK2,
CMSS1, CMTM3, CMTM4, CMTM7, CMTR1, CNKSR2, CNKSR3, CNNM2, CNOT10, CNOT11, CNOT6L, CNP, CNR1, CNTFR, CNTN1, CNTN2, CNTN3, CNTN4, CNTN5, CNTNAP2, CNTNAP4, CNTNAP5, COA6, COA7, COBL,
COBLL1, COCH, COG5, COG6, COIL, COL14A1, COL1A1, COL24A1, COL27A1, COL4A1, COL4A4, COL5A1, COL5A2, COL6A3, COL8A1, COLGALT2, COPB2, COPG2, COPS3, COPS8, COPZ1, COQ10B, COQ5, COQ8A, CORO2B,
CORO7-PAM16, COX11, COX16, COX18, COX20, COXFA4, CP, CPE, CPEB1, CPED1, CPLANE1, CPLX2, CPNE2, CPNE3, CPQ, CPT1B, CPT1C, CRABP2, CRACD, CRAMP1, CRB1, CRBN, CREB3L1, CREB5, CREG2,
CRELD1, CREM, CRHR2, CRIPT, CRLS1, CROT, CRTC1, CRYBG1, CRYBG3, CRYM, CRYZ, CS, CSAD, CSDC2, CSF1, CSF1R, CSF2, CSF3, CSGALNACT1, CSGALNACT2, CSK, CSMD1, CSMD2, CSMD3, CSNK1E,
CSNK1G3, CSNK2A3, CSNK2B, CSPG5, CSPP1, CSRNP2, CSRNP3, CSRP1, CSRP2, CSTB, CSTF2, CSTF2T, CSTF3, CSTPP1, CT45A1, CTIF, CTNNA2, CTNNA3, CTNNBIP1, CTNND1, CTNND2, CTPS2, CTSD, CTSO, CTSZ,
CTTN, CTTNBP2, CTXN3, CUBN, CUEDC1, CUL4A, CUL4B, CUL7, CUZD1, CWF19L2, CX3CL1, CX3CR1, CXCL12, CXCL8, CXXC1, CYB5R1, CYB5R4, CYB5R5, CYBB, CYP1A1, CYP20A1, CYP4F3, CYP4V2, CYP7B1, CYSLTR1,
CYTH2, CZIB, DAAM1, DACH1, DACT1, DAGLB, DAP, DAP3, DAPK1, DARS1, DBN1, DBNL, DCAF12L2, DCAF17, DCAF4, DCAF5, DCAF6, DCAKD, DCDC2, DCHS1, DCHS2, DCLK1, DCLRE1C, DCN, DCTD,
DCTN1, DCTN2, DCTN6, DCUN1D1, DCX, DCXR, DDR2, DDX1, DDX31, DDX50, DDX60, DDX60L, DELE1, DEMA1, DENND11, DENND2B, DENND2D, DENND4B, DENND4C, DENR, DEPDC5, DEPTOR, DERL2, DERPC, DESI2,
DEXI, DGKA, DGKB, DGKD, DGKE, DGKG, DGKI, DGKZ, DGLUCY, DHDDS, DHPS, DHX29, DHX30, DHX32, DHX33, DHX34, DHX36, DHX37, DHX38, DHX8, DIABLO, DIDO1, DIP2C, DIPK1A, DIPK1B,
DIRAS2, DISP1, DISP2, DISP3, DIXDC1, DKK3, DLAT, DLC1, DLD, DLG2, DLGAP1, DLGAP2, DLGAP3, DLK1, DLX1, DLX2, DLX6, DMAC2L, DMAP1, DMD, DMRT2, DMTN, DNAAF4, DNAAF5, DNAH10,
DNAH14, DNAH17, DNAH5, DNAH6, DNAH9, DNAJA4, DNAJB1, DNAJB12, DNAJB14, DNAJB5, DNAJC1, DNAJC10, DNAJC12, DNAJC15, DNAJC17, DNAJC18, DNAJC2, DNAJC21, DNAJC24, DNAJC27, DNAJC8, DNER, DOC2B, DOCK10, DOCK3,
DOCK8, DOK6, DOLK, DOLPP1, DOP1B, DORIP1, DPAGT1, DPF1, DPH3, DPH5, DPM1, DPM3, DPP10, DPP4, DPP6, DPY19L2, DPY19L3, DPY19L4, DPYD, DPYSL5, DR1, DRAM2, DRAXIN, DRC9, DRGX,
DRP2, DSCC1, DSG1, DTNA, DTNB, DTNBP1, DTWD1, DTWD2, DTX3, DTX3L, DTX4, DUS4L-BCAP29, DUSP10, DUSP11, DUSP19, DVL3, DYM, DYNC1I2, DYNC1LI1, DYNC2H1, DYNC2I1, DYRK1B, DYSF, DZANK1, DZIP1,
DZIP3, E2F4, E2F5, E2F6, EAPP, EARS2, EBAG9, EBF1, EBF3, ECD, ECM1, ECT2, EDC3, EDEM1, EDIL3, EDN2, EDN3, EDNRA, EDNRB, EEA1, EEF1AKMT2, EEF1AKMT3, EEF2K, EFCAB7, EFHC2,
EFL1, EFNA3, EFNA4-EFNA3, EFNA5, EFNB2, EFNB3, EFR3B, EGR3, EHBP1, EHD2, EHD3, EHHADH, EID3, EIF1B, EIF2AK1, EIF2AK4, EIF2B1, EIF2B3, EIF2B4, EIF2S3B, EIF3F, EIF3L, EIF4A3, EIF4E2, EIF4E3,
EIF5A2, EIF6, EIPR1, ELAC2, ELAPOR2, ELAVL2, ELF5, ELFN1, ELL, ELL2, ELMOD1, ELMOD2, ELOVL2, ELOVL4, ELOVL5, ELOVL7, ELP1, ELP4, EMC10, EMC2, EMC3, EMD, EME2, EML1, EML2,
EML4, EML6, EMP1, ENAH, ENDOD1, ENG, ENGASE, ENOSF1, ENPP1, ENPP2, ENSG00000100101, ENSG00000124593, ENSG00000125695, ENSG00000196826, ENSG00000197991, ENSG00000203546, ENSG00000213204, ENSG00000228144, ENSG00000250644, ENSG00000251537, ENSG00000254553, ENSG00000255330, ENSG00000255432, ENSG00000255508, ENSG00000255663,
ENSG00000255872, ENSG00000256206, ENSG00000256349, ENSG00000256500, ENSG00000256646, ENSG00000256861, ENSG00000256950, ENSG00000257921, ENSG00000258461, ENSG00000258529, ENSG00000258539, ENSG00000258653, ENSG00000259171, ENSG00000259522, ENSG00000259529, ENSG00000259753, ENSG00000260342, ENSG00000260914, ENSG00000261732, ENSG00000263020, ENSG00000263809, ENSG00000265303, ENSG00000266076, ENSG00000266302, ENSG00000266953,
ENSG00000267022, ENSG00000267228, ENSG00000267303, ENSG00000267318, ENSG00000267561, ENSG00000267748, ENSG00000269179, ENSG00000269547, ENSG00000269590, ENSG00000270149, ENSG00000270299, ENSG00000272617, ENSG00000272772, ENSG00000272897, ENSG00000272916, ENSG00000273025, ENSG00000273088, ENSG00000273154, ENSG00000273217, ENSG00000273259, ENSG00000274944, ENSG00000281593, ENSG00000281883, ENSG00000281938, ENSG00000282278,
ENSG00000283189, ENSG00000283201, ENSG00000283228, ENSG00000283761, ENSG00000283765, ENSG00000283782, ENSG00000284057, ENSG00000284292, ENSG00000284431, ENSG00000284461, ENSG00000284773, ENSG00000284946, ENSG00000284952, ENSG00000284969, ENSG00000285000, ENSG00000285130, ENSG00000285238, ENSG00000285283, ENSG00000285330, ENSG00000285446, ENSG00000285547, ENSG00000285589, ENSG00000285602, ENSG00000285625, ENSG00000285645,
ENSG00000285779, ENSG00000285791, ENSG00000285827, ENSG00000285837, ENSG00000285839, ENSG00000285901, ENSG00000285932, ENSG00000285942, ENSG00000285953, ENSG00000285982, ENSG00000285991, ENSG00000286001, ENSG00000286192, ENSG00000286905, ENSG00000287694, ENSG00000287725, ENSG00000288550, ENSG00000288591, ENSG00000288640, ENSG00000288671, ENSG00000288674, ENSG00000288684, ENSG00000288698, ENSG00000288699, ENSG00000288710,
ENSG00000288721, ENSG00000288725, ENSG00000288894, ENSG00000289027, ENSG00000289282, ENSG00000289503, ENSG00000289517, ENSG00000289685, ENSG00000289694, ENSG00000289695, ENSG00000289697, ENSG00000289724, ENSG00000289747, ENSG00000289768, ENSG00000290230, ENSG00000290263, ENSG00000290315, ENTPD3, ENTPD5, ENTREP1, ENY2, EOMES, EPB41L1, EPB41L4B, EPB41L5,
EPDR1, EPHA3, EPHA4, EPHA5, EPHA6, EPHX1, EPHX4, EPN2, EPS15L1, ERAP1, ERBB2, ERBB4, ERC2, ERCC4, ERCC6, ERCC8, ERG, ERGIC2, ERGIC3, ERI3, ERICH3, ERLIN2, ERMARD, ERMP1, ERO1B,
ESCO1, ESD, ESPL1, ESRRG, ESYT1, ESYT2, ESYT3, ETFDH, ETNPPL, ETS2, ETV6, EVI5, EVL, EXO5, EXOC2, EXOC3, EXOC4, EXOC5, EXOC6, EXOC6B, EXOSC3, EXT2, EXTL2, EYA1, EZH1,
F10, F11R, F2R, FA2H, FAAH, FABP9, FAHD1, FAIM, FAIM2, FAM107A, FAM114A1, FAM117A, FAM117B, FAM120AOS, FAM120B, FAM120C, FAM124A, FAM133B, FAM135B, FAM13B, FAM13C, FAM161A, FAM161B, FAM171B, FAM184A,
FAM193A, FAM204A, FAM20B, FAM20C, FAM216B, FAM234B, FAM24B-CUZD1, FAM47E, FAM47E-STBD1, FANCL, FARP1, FARS2, FARSA, FASTKD1, FAT3, FAT4, FAXC, FAXDC2, FBLN1, FBLN7, FBN2, FBP1, FBXL12, FBXL13, FBXL16,
FBXL17, FBXL7, FBXO16, FBXO21, FBXO22, FBXO25, FBXO32, FBXO33, FBXO38, FBXO40, FBXO41, FBXO8, FBXO9, FBXW8, FCER1G, FCGR2A, FCGR3A, FCHO2, FCHSD2, FCRLB, FDPS, FES, FGD4, FGD6, FGF1,
FGF12, FGF13, FGF14, FGF7, FGFR2, FGG, FGL2, FHL2, FHL5, FHOD1, FILIP1, FILIP1L, FIP1L1, FKBP3, FKBP5, FKBP7, FKBPL, FLG, FLI1, FLOT1, FLRT2, FLRT3, FLT3, FMC1-LUC7L2, FMN1,
FMN2, FMNL3, FMO2, FMR1, FN3K, FNBP1, FNBP4, FNDC4, FNDC5, FNDC7, FNIP1, FNIP2, FNTB, FOLR1, FOXC1, FOXF1, FOXO1, FOXO3B, FOXP1, FPGT-TNNI3K, FRA10AC1, FREM3, FRK, FRMD5, FRMD6,
FRRS1L, FRY, FSBP, FSD1L, FUCA2, FUNDC1, FUT8, FUT9, FXN, FXR2, FXYD3, FXYD6, FYN, FZD2, FZD4, GAB1, GAB2, GABBR2, GABPA, GABPB2, GABRA1, GABRA2, GABRA3, GABRA4, GABRA5,
GABRB1, GABRB2, GABRB3, GABRG1, GABRG2, GABRG3, GAD1, GADD45A, GALC, GALK2, GALNT11, GALNT13, GALNT4, GALNT5, GALNT7, GALR1, GAP43, GAR1, GAREM1, GARNL3, GARRE1, GART, GAS7, GATA2, GATA3,
GATAD1, GATB, GATC, GATD1, GBA2, GCDH, GCH1, GDA, GDAP1L1, GDAP2, GDE1, GDF7, GDPD1, GEM, GEMIN2, GEMIN6, GFM1, GFPT2, GFRA1, GGA1, GGCT, GGCX, GGPS1, GGT6, GGT7,
GIGYF2, GIMAP4, GIN1, GIPC3, GLB1, GLB1L, GLI3, GLIS3, GLMN, GLO1, GLRA2, GLRX2, GLRX3, GLTP, GLUD2, GLUL, GMEB1, GMPPB, GMPR2, GMPS, GNAI2, GNAO1, GNAQ, GNAZ, GNE,
GNG10, GNG11, GNG2, GNG4, GNG5B, GNPAT, GNPTAB, GNS, GOLGA7, GOLM2, GOLPH3, GON4L, GOPC, GORASP1, GORASP2, GOT1, GPANK1, GPAT4, GPBP1, GPD1L, GPM6A, GPM6B, GPN1, GPN3, GPNMB,
GPR12, GPR137B, GPR137C, GPR153, GPR155, GPR158, GPR161, GPR21, GPR26, GPR37, GPR37L1, GPR6, GPRASP1, GPRASP2, GPRC5A, GPRIN1, GPRIN3, GPSM1, GPSM2, GPX3, GRAMD2B, GRB10, GREM1, GRHL2, GRIA1,
GRIA2, GRIA3, GRIA4, GRID1, GRIK1, GRIK4, GRIN2A, GRIN3A, GRK5, GRM1, GRM2, GRM3, GRM7, GSAP, GSR, GSS, GSTCD, GSTM2, GSTM3, GSTM4, GSTP1, GTF2A1L, GTF2A2, GTF2B, GTF2E1,
GTF2E2, GTF2F1, GTF2H1, GTF2H2, GTF2H5, GTF2I, GTF3C3, GTF3C6, GTPBP10, GUCY1B1, GUF1, GULP1, GVQW3, GXYLT1, GYG1, H1-3, H1-4, H2AC13, H2AC25, H2AJ, H3C11, H3C2, H4C8, H6PD, HABP4,
HACD1, HACD2, HACL1, HADHA, HAND2, HAPSTR2, HARBI1, HAS2, HAT1, HCN1, HDAC3, HDAC5, HDAC6, HDAC8, HDAC9, HDGFL3, HDHD2, HDLBP, HEATR5A, HEATR5B, HEATR6, HEBP2, HECA, HECTD2, HECW1,
HECW2, HELQ, HELZ, HENMT1, HEPACAM, HERC1, HERC3, HERC4, HERC6, HERPUD2, HES6, HES7, HEY1, HEY2, HEYL, HFE, HGSNAT, HHAT, HHIP, HIBCH, HINFP, HIVEP2, HIVEP3, HLA-B, HLA-DRB1,
HLA-DRB5, HLCS, HLF, HLTF, HMCES, HMCN1, HMG20A, HMGN3, HMGXB3, HNF1B, HNMT, HNRNPA1, HNRNPA1L2, HNRNPA1L3, HNRNPA3, HNRNPLL, HNRNPUL2-BSCL2, HOMEZ, HOOK1, HOXA5, HOXA7, HOXB13, HOXB4, HOXB6, HOXC10,
HOXC11, HPCA, HPCAL4, HPF1, HPSE, HRAS, HRH1, HRK, HS3ST2, HS3ST4, HS6ST3, HSCB, HSD17B12, HSD17B13, HSDL2, HSF2, HSPA12A, HSPA14, HSPB3, HTR1E, HTR2A, HTRA1, HUS1, IAPP, IARS2,
ICA1, ICAM5, ICE2, IDI1, IDS, IFFO2, IFIT2, IFNAR1, IFNAR2-IL10RB, IFNGR1, IFRD2, IFT172, IFT22, IFT38, IFT56, IFT57, IFT70A, IFT88, IGF1, IGF2BP1, IGFBP1, IGFBP5, IGFBP7, IGIP, IGSF6,
IGSF9B, IK, IKZF2, IKZF3, IL10RB, IL16, IL17RA, IL1A, IL1RAP, IL1RAPL1, IL24, IL32, IL4R, ILDR2, IMMT, IMPA1, IMPDH1, INA, ING2, INIP, INPP1, INPP4A, INPP4B, INPP5A, INPP5D,
INSYN1, INTS4, INTS5, INTS6, IPCEF1, IPO11, IQCB1, IQCJ-SCHIP1, IQUB, IRAG1, IRAK3, IRAK4, IRF2BP1, IRF3, IRF6, IRX2, ISCA1, ISOC1, ITGA1, ITGA5, ITGAE, ITGAL, ITGB3, ITGB7, ITIH3,
ITIH5, ITPKA, ITPRIPL2, ITSN1, JAK2, JAKMIP1, JAM2, JAM3, JDP2, JMJD6, JOSD1, KALRN, KANK1, KARS1, KAT2B, KAT6B, KAT7, KAT8, KATNAL1, KATNAL2, KATNBL1, KATNIP, KBTBD11, KBTBD11-OT1, KBTBD3,
KBTBD4, KBTBD8, KCMF1, KCNA1, KCNA3, KCNA4, KCNA6, KCNAB2, KCNC2, KCND2, KCND3, KCNH1, KCNH7, KCNH8, KCNJ3, KCNJ6, KCNJ8, KCNK10, KCNK6, KCNMB4, KCNN3, KCNQ2, KCNQ3, KCNQ5, KCNS2,
KCNT2, KCNV1, KCTD1, KCTD10, KCTD15, KCTD16, KCTD20, KCTD5, KCTD6, KCTD8, KCTD9, KDELR1, KDM1A, KDM1B, KDM2B, KDM4B, KDM4C, KDM5A, KDM6A, KDR, KGD4, KHDC4, KHDRBS2, KHDRBS3, KIAA0232,
KIAA0319, KIAA0408, KIAA0586, KIAA0753, KIAA0825, KIAA1191, KIAA1549, KIAA1549L, KIAA1586, KIAA1671, KIAA1958, KICS2, KIDINS220, KIF16B, KIF20B, KIF21A, KIF3A, KIF3C, KIF4B, KIF5A, KIFAP3, KIFBP, KIN, KL, KLF15,
KLF4, KLF6, KLF7, KLF8, KLHDC1, KLHDC2, KLHL1, KLHL18, KLHL20, KLHL22, KLHL27, KLHL29, KLHL31, KLHL4, KLHL41, KLHL7, KLHL9, KLLN, KMT2A, KMT2E, KMT5B, KNDC1, KNL1, KNOP1, KNTC1,
KPTN, KRABD2, KRIT1, KRR1, KRT10, KRT8, KRTCAP2, KSR2, L3MBTL3, L3MBTL4, LACC1, LACTB, LAMA2, LAMA4, LAMB1, LAMC2, LANCL2, LANCL3, LAP3, LAPTM5, LARP1B, LARP6, LARS1, LAYN, LBR,
LCA5, LCLAT1, LCMT1, LCP2, LDB2, LDB3, LDLRAD4, LEF1, LEMD2, LEMD3, LEO1, LEPR, LEPROT, LEPROTL1, LETM2, LGALS8, LGALSL, LGI1, LGMN, LGR5, LHX2, LIFR, LIG4, LIMCH1, LIMK2,
LIN54, LIN7A, LIN9, LINGO2, LINGO3, LINS1, LIPG, LIPH, LIX1, LIX1L, LLGL1, LLPH, LMAN1, LMBR1L, LMBRD1, LMO2, LMO3, LMO7, LMTK1, LNPK, LNX1, LOC122526780, LOC122539214, LOC128092252, LOC128706665,
LONP2, LONRF1, LONRF2, LOX, LPAR1, LPAR3, LPAR4, LPCAT2, LRCH2, LRCH3, LRCH4, LRFN5, LRIF1, LRIG2, LRP1B, LRP2, LRP4, LRP8, LRRC1, LRRC28, LRRC37B, LRRC39, LRRC3B, LRRC40, LRRC42,
LRRC49, LRRC4C, LRRC57, LRRC7, LRRFIP2, LRRK2, LRRN3, LRRTM1, LRRTM2, LRRTM3, LRRTM4, LSAMP, LSM5, LSM6, LSR, LTA4H, LTBP1, LTBP2, LUM, LURAP1L, LY6G6C, LY75-CD302, LYAR, LYPLA1, LYRM1,
LYSMD2, LYST, LZIC, LZTFL1, LZTR1, LZTS2, MACIR, MADD, MAFF, MAFK, MAGED1, MAGED2, MAGEE1, MAGEL2, MAGI1, MAGI2, MAGOHB, MAGT1, MAIP1, MAK, MALT1, MAMDC2, MAML1, MAML2, MAML3,
MAMLD1, MAN2A1, MAN2B2, MANEA, MANEAL, MANSC1, MAOA, MAOB, MAP10, MAP1A, MAP1LC3B, MAP2, MAP2K2, MAP2K6, MAP3K14, MAP3K8, MAP4, MAP4K2, MAP4K5, MAP6, MAP7D1, MAP7D3, MAP9, MAPDA, MAPK10,
MAPK3, MAPK8IP1, MAPK8IP3, MAPKAP1, MAPKAPK5, MAPKBP1, MAPRE2, MARCHF1, MARCHF11, MARCHF4, MARCHF5, MARCHF7, MARCHF8, MARCHF9, MARVELD2, MARVELD3, MAS1, MAST2, MATCAP2, MATN2, MATN3, MATR3, MBD4, MBD5, MBLAC2,
MBNL1, MBNL3, MBOAT2, MBOAT7, MBTD1, MCC, MCEE, MCF2, MCF2L2, MCM3, MCM3AP, MCM7, MCM9, MCPH1, MCU, MCUR1, MDH1B, MED12L, MED14, MED18, MED22, MED24, MED7, MEDAG, MEF2C,
MEF2D, MEGF10, MEIS1, MEMO1, MERTK, MEST, METTL3, METTL4, MFF, MFGE8, MFNG, MFSD2A, MFSD2B, MFSD6, MFSD8, MGAT4C, MGME1, MGMT, MIA-RAB4B, MICU1, MICU2, MICU3, MIEF1, MIEF2, MIMS2,
MINDY3, MINPP1, MIPEP, MIPOL1, MITF, MKNK1, MKS1, MKX, MLH1, MLH3, MLIP, MLLT11, MLLT3, MLPH, MLST8, MLXIPL, MMACHC, MMADHC, MME, MMGT1, MMP16, MMP2, MMP24, MMUT, MN1,
MNAT1, MOAP1, MOB1A, MOB4, MOBP, MOCS3, MOG, MORC3, MORF4L1, MORN4, MOSPD1, MOSPD2, MOXD1, MPDZ, MPI, MPV17L, MPZL2, MR1, MRAP2, MRAS, MRE11, MRM2, MRPL1, MRPL17, MRPL2,
MRPL28, MRPL30, MRPL35, MRPL38, MRPL39, MRPL45, MRPL47, MRPL48, MRPL50, MRPS22, MRPS5, MRPS9, MSANTD4, MSH2, MSH3, MSI1, MSRA, MTA2, MTA3, MTARC2, MTBP, MTHFD1L, MTHFD2, MTHFD2L, MTHFS,
MTIF2, MTIF3, MTLN, MTMR1, MTMR10, MTMR2, MTMR3, MTMR6, MTMR7, MTR, MTRES1, MTREX, MTRF1, MTRF1L, MTSS1, MTTP, MUC16, MUC19, MVB12B, MVP, MXRA5, MXRA7, MYCBP, MYCL, MYCT1,
MYDGF, MYEF2, MYH1, MYH11, MYH14, MYH6, MYH8, MYL3, MYLK, MYLK2, MYLK4, MYO1B, MYO1D, MYO1E, MYO5B, MYO5C, MYO6, MYO9B, MYOC, MYOCD, MYOM1, MYOM2, MYORG, MYOZ2, MYRF,
MYRIP, MYT1L, MYZAP, NAA16, NAA35, NAALAD2, NADK2, NADSYN1, NALCN, NALF1, NAMPT, NANOS1, NANP, NAP1L2, NAP1L3, NAP1L4, NAP1L5, NAPB, NAPG, NAT10, NATD1, NBAS, NBEA, NBEAL1, NBEAL2,
NBPF1, NBR1, NCAM1, NCAN, NCBP1, NCBP2L, NCK1, NCK2, NCKAP1L, NCKAP5, NCOA3, NCR3LG1, NDC1, NDN, NDRG2, NDRG3, NDST2, NDUFA12, NDUFAF4, NDUFAF6, NDUFAF7, NDUFB4, NDUFC2, NDUFS1, NDUFS5,
NDUFV2, NEB, NECAB1, NECTIN2, NECTIN3, NEDD4, NEDD9, NEFH, NEFL, NEFM, NEGR1, NEIL3, NEK10, NEK3, NEK9, NELFA, NELFCD, NELL1, NES, NEURL1, NEURL4, NEXMIF, NFASC, NFATC2, NFATC4,
NFIC, NFIL3, NFKBIZ, NFRKB, NFS1, NFU1, NFX1, NFXL1, NGEF, NHLRC3, NHS, NIBAN1, NIBAN2, NICN1, NIPAL3, NIPSNAP3A, NIPSNAP3B, NKAIN1, NKAIN2, NKAP, NKAPD1, NKD1, NKIRAS1, NKX3-1, NLGN1,
NLGN2, NLGN4X, NLRP2, NMD3, NME1, NME2, NME5, NMI, NMNAT1, NMNAT2, NMRK1, NMT2, NNMT, NNT, NOAZFP, NOB1, NOL10, NOL4, NOL4L, NOL6, NOL8, NOM1, NOP58, NOS1, NOS1AP,
NOS2, NOSTRIN, NOVA1, NPAS2, NPAS3, NPC1, NPEPL1, NPHP1, NPNT, NPTX1, NPTXR, NR2C2, NR2C2AP, NR2F2, NR3C2, NR4A3, NR6A1, NRAP, NRCAM, NRG3, NRK, NRP2, NRXN1, NRXN3, NSL1,
NSMAF, NSMF, NSUN7, NT5C1A, NT5C1B-RDH14, NT5C2, NT5C3A, NT5DC1, NT5DC3, NT5E, NTMT1, NTN4, NTRK3, NUAK1, NUB1, NUBPL, NUCB2, NUDCD2, NUDT10, NUDT12, NUDT15, NUDT2, NUDT7, NUMB, NUMBL,
NUP107, NUP133, NUP214, NUP43, NUP93, NUSAP1, NVL, NWD2, NXPH1, NXT2, NYNRIN, OBSL1, OCIAD1, OCRL, ODAD2, ODC1, ODF2L, ODR4, OGFOD2, OGFR, OGN, OIP5, OLA1, OLFM3, ONECUT2,
ONECUT3, OPA1, OPALIN, OPCML, OPRK1, OPTN, OR2L13, OR3A2, OR5H2, ORC3, ORC4, ORC5, OSBPL1A, OSBPL2, OSBPL3, OSBPL6, OSBPL9, OSER1, OSGEP, OSTC, OSTF1, OSTM1, OTUD1, OTUD7A, OTUD7B,
OVCA2, OXR1, P2RY1, P2RY13, P2RY2, P3R3URF-PIK3R3, P4HA1, P4HTM, PABIR2, PABPC3, PACRGL, PACS1, PADI2, PAFAH1B1, PAIP1, PAK4, PAK5, PALM3, PALMD, PAM16, PAN2, PAPPA, PAPSS1, PAPSS2, PAQR3,
PARD3B, PARD6A, PARG, PARN, PARP2, PARP8, PARPBP, PARVA, PATJ, PATZ1, PAX8, PAX9, PAXIP1, PBDC1, PBLD, PBX2, PBX3, PCBD2, PCDH11X, PCDH11Y, PCDH17, PCDH19, PCDH20, PCDH7, PCDH8,
PCDHA1, PCDHA11, PCDHA12, PCDHA13, PCDHA2, PCDHA3, PCDHA4, PCDHA5, PCDHA6, PCDHA7, PCDHA8, PCDHA9, PCDHAC1, PCDHB11, PCDHB12, PCDHB14, PCDHB3, PCDHB5, PCDHGA10, PCDHGA11, PCDHGA12, PCDHGA2, PCDHGA3, PCDHGA4, PCDHGA5,
PCDHGA6, PCDHGA7, PCDHGA8, PCDHGA9, PCDHGB1, PCDHGB2, PCDHGB3, PCDHGB4, PCDHGB6, PCDHGB7, PCDHGC3, PCDHGC4, PCDHGC5, PCGF1, PCGF5, PCGF6, PCID2, PCK1, PCLO, PCMT1, PCMTD1, PCNX2, PCOLCE2, PCSK1, PCSK2,
PCSK7, PCYOX1, PCYT1B, PDAP1, PDCD2, PDCD2L, PDCD7, PDE10A, PDE1A, PDE1B, PDE1C, PDE2A, PDE3B, PDE4DIP, PDE6B, PDE7B, PDE8B, PDF, PDGFC, PDGFRA, PDGFRB, PDK1, PDK2, PDK4, PDLIM4,
PDSS2, PDZD2, PDZD4, PEAK1, PEAR1, PECAM1, PECR, PEDS1-UBE2V1, PEG3, PEPD, PER1, PER3, PET117, PEX1, PEX11B, PEX16, PEX5L, PFDN6, PFKL, PFKP, PFN2, PGAP1, PGAP4, PGBD5, PGM1,
PGM2L1, PGM3, PGP, PGPEP1, PGR, PHACTR3, PHAX, PHF1, PHF11, PHF20, PHF21A, PHF6, PHKB, PHLDB1, PHLPP1, PHLPP2, PHTF1, PHYHIPL, PI4KA, PIAS3, PIBF1, PIGA, PIGB, PIGBOS1, PIGF,
PIGK, PIGV, PIGW, PIGY, PIK3C3, PIK3CA, PIK3R4, PIM2, PINK1, PINX1, PIP4K2C, PIP4P1, PIP4P2, PIP5K1B, PITPNA, PITPNC1, PITPNM2, PITRM1, PKD1, PKIB, PKN2, PKNOX2, PLA2G12A, PLA2G15, PLAA,
PLAC8, PLBD1, PLBD2, PLCB1, PLCB4, PLCD4, PLCE1, PLCXD3, PLD1, PLD3, PLD5, PLEKHA1, PLEKHA5, PLEKHB1, PLEKHG1, PLEKHG2, PLEKHM1, PLEKHO2, PLIN2, PLP1, PLPP1, PLPP4, PLPPR1, PLPPR2, PLPPR4,
PLRG1, PLS1, PLS3, PLSCR1, PLSCR4, PLXDC1, PLXDC2, PLXNA2, PLXNA4, PLXNC1, PM20D2, PML, PMP2, PMPCA, PMPCB, PMS1, PNLIP, PNLIPRP1, PNMA1, PNMA2, PNMA8C, PNPO, PNRC1, POC1B, PODN,
POF1B, POGLUT1, POGLUT2, POGLUT3, POLA1, POLG2, POLR1E, POLR2B, POLR2K, POLR3B, POLR3D, POLR3E, POLR3F, POLR3K, POMGNT1, POMT1, POMT2, POPDC3, POU3F2, POU5F2, POU6F2, PPA1, PPA2, PPARA, PPARG,
PPARGC1B, PPAT, PPFIA1, PPFIA2, PPFIBP1, PPFIBP2, PPIC, PPID, PPIL1, PPIL4, PPM1F, PPM1H, PPM1J, PPM1K, PPM1L, PPP1R11, PPP1R12B, PPP1R16B, PPP1R18, PPP1R36, PPP1R3C, PPP1R3E, PPP1R3G, PPP1R9A, PPP2R1A,
PPP2R2B, PPP2R2D, PPP2R3A, PPP2R5D, PPP4R3B, PPP4R4, PPP6R2, PPT2, PPT2-EGFL8, PPWD1, PRADC1, PRAG1, PRCP, PRDM4, PRDM5, PRDM6, PRDX6, PREB, PRELP, PREP, PREX1, PRICKLE3, PRIMA1, PRIMPOL, PRKAB1,
PRKAB2, PRKACB, PRKAR1B, PRKAR2B, PRKCB, PRKCG, PRKCH, PRKCI, PRKD2, PRKD3, PRKG2, PRKRA, PRMT2IP, PRMT5, PROM1, PROS1, PROSER3, PROX1, PRP4K, PRPF38B, PRPSAP2, PRR15, PRR15L, PRRC1, PRRC2B,
PRRG1, PRRG3, PRRX1, PRSS16, PRSS2, PRSS23, PRTFDC1, PRUNE1, PRUNE2, PRXL2A, PSD2, PSG2, PSIP1, PSMA4, PSMA7, PSMB8, PSMC2, PSMC3, PSMD10, PSMD11, PSMD12, PSMD6, PSMD7, PSME1, PSME3,
PSMG1, PTCD3, PTCH1, PTCHD1, PTCHD4, PTDSS2, PTGES3, PTGR1, PTGR2, PTGR3, PTGS1, PTGS2, PTH1R, PTK2B, PTK7, PTP4A1, PTPDC1, PTPN11, PTPN14, PTPN20, PTPN3, PTPN5, PTPRA, PTPRD, PTPRE,
PTPRF, PTPRJ, PTPRN2, PTPRO, PTPRR, PTPRU, PTPRZ1, PTRHD1, PTX3, PUM3, PURG, PUS7, PWP1, PWWP3B, PXDNL, PYURF, QRSL1, QSOX2, QTMAN, R3HCC1L, R3HDM2, RAB11FIP2, RAB11FIP3, RAB17, RAB2A,
RAB2B, RAB30, RAB31, RAB32, RAB33B, RAB39B, RAB3C, RAB3GAP2, RAB3IL1, RAB3IP, RAB4B, RAB4B-EGLN2, RAB5A, RAB6B, RAB8B, RAB9A, RABGEF1, RABL3, RAD17, RAD50, RAD51B, RAD52, RAD9B, RAE1, RAI14,
RALGAPA2, RALGPS1, RALYL, RANBP17, RANBP3L, RANGAP1, RAP1GDS1, RAP2A, RAPGEF1, RAPGEF4, RAPGEF5, RAPGEF6, RARS1, RASA2, RASD1, RASGRF1, RASGRF2, RASGRP3, RASL11B, RASSF2, RASSF5, RBBP6, RBBP7, RBBP9, RBFOX1,
RBKS, RBL1, RBM12B, RBM14-RBM4, RBM17, RBM18, RBM20, RBM24, RBM27-POU4F3, RBM28, RBM33, RBM34, RBM7, RBMS1, RBMS3, RBP1, RBPJ, RBPMS2, RCAN1, RCAN2, RCAN3, RCBTB1, RCC1L, RCHY1, RCOR3

microRNA: hsa-miR-26a-5p
